# Cardiomyocyte hypertrophy

Organism: Homo sapiens
Source: Human Phenotype Ontology gene annotations

An increase in cell size, enhanced protein synthesis, and heightened organization of the sarcomere within cardiac myocytes.

Genes with this phenotype in their diseases (11):
- ACTN2 (actinin alpha 2): dilated cardiomyopathy 1AA (OMIM:612158, 2/2)
- ACTC1 (actin alpha cardiac muscle 1): dilated cardiomyopathy 1R (OMIM:613424, 2/2)
- GYG1 (glycogenin 1): Glycogen storage disease with severe cardiomyopathy due to glycogenin deficiency (ORPHA:263297, frequent); glycogen storage disease XV (OMIM:613507, 1/1)
- GYS1 (glycogen synthase 1): glycogen storage disease due to muscle and heart glycogen synthase deficiency (OMIM:611556, 1/1)
- VCL (vinculin): hypertrophic cardiomyopathy 15 (OMIM:613255, 2/2)
- EMD (emerin): dilated cardiomyopathy 3C (OMIM:301163, 3/3)
- DOLK (dolichol kinase): DK1-CDG (ORPHA:91131, very frequent)
- TNNI3 (troponin I3, cardiac type): dilated cardiomyopathy 2A (OMIM:611880, 1/1)
- KLHL24 (kelch like family member 24): cardiomyopathy, familial hypertrophic, 29, with polyglucosan bodies (OMIM:620236, 2/2)
- DSP (desmoplakin): arrhythmogenic cardiomyopathy with wooly hair and keratoderma (OMIM:605676)
- ALPK3 (alpha kinase 3): cardiomyopathy, familial hypertrophic 27 (OMIM:618052, 3/3)

Identifier: HP:0031319
Synonyms: Myocyte cellular hypertrophy
Parent terms: is a Abnormal cardiomyocyte morphology
